KRTAP4-2 (Homo sapiens): relations recorded in curated interaction databases

KRTAP4-2 interacts with ADAMTSL4 (IntAct/BioGRID) [PMID 25416956, 32296183]; ALDH3B1 (IntAct/BioGRID) [PMID 25416956]; AMOTL2 (IntAct/BioGRID) [PMID 25416956]; ANKS1A (BioGRID) [PMID 32296183]; AQP1 (IntAct/BioGRID) [PMID 25416956, 32296183]; ATG9A (IntAct/BioGRID) [PMID 25416956]; AVPI1 (IntAct/BioGRID) [PMID 32296183]; AXIN1 (IntAct/BioGRID) [PMID 26871637]; BAG4 (IntAct/BioGRID) [PMID 32296183]; BYSL (IntAct/BioGRID) [PMID 25416956]; CATSPER1 (IntAct/BioGRID) [PMID 32296183]; CCER1 (IntAct/BioGRID) [PMID 32296183]; CELF5 (IntAct/BioGRID) [PMID 32296183]; CHIC2 (IntAct/BioGRID) [PMID 25416956]; CHRD (IntAct/BioGRID) [PMID 25416956, 32296183]; CRCT1 (IntAct/BioGRID) [PMID 25416956, 31515488, 32296183]; CREB5 (IntAct/BioGRID) [PMID 25416956, 32296183]; CRY2 (IntAct/BioGRID) [PMID 32296183]; CYP21A2 (IntAct/BioGRID) [PMID 32296183]; CYSRT1 (IntAct/BioGRID) [PMID 32296183]; DLGAP2 (IntAct/BioGRID) [PMID 25416956]; DOCK2 (IntAct/BioGRID) [PMID 25416956]; FAM74A4 (IntAct/BioGRID) [PMID 25416956]; FAM74A6 (IntAct) [PMID 25416956]; GLRX3 (IntAct/BioGRID) [PMID 25416956].
KRTAP4-2 interacts with GNMT (IntAct/BioGRID) [PMID 25416956]; GUCD1 (IntAct/BioGRID) [PMID 32296183]; HOXA1 (IntAct/BioGRID) [PMID 25416956, 32296183]; HOXB9 (IntAct/BioGRID) [PMID 32296183]; HPCAL1 (IntAct/BioGRID) [PMID 25416956]; HSD3B7 (IntAct/BioGRID) [PMID 25416956]; ITGB4 (IntAct/BioGRID) [PMID 32296183]; KPRP (IntAct/BioGRID) [PMID 32296183]; KRTAP1-3 (IntAct/BioGRID) [PMID 32296183]; KRTAP1-5 (IntAct/BioGRID) [PMID 32296183]; KRTAP10-1 (BioGRID) [PMID 25416956, 32296183]; KRTAP10-11 (IntAct/BioGRID) [PMID 25416956]; KRTAP10-3 (BioGRID) [PMID 25416956]; KRTAP10-5 (IntAct/BioGRID) [PMID 25416956, 32296183]; KRTAP10-6 (IntAct/BioGRID) [PMID 32296183]; KRTAP10-7 (IntAct/BioGRID) [PMID 25416956]; KRTAP10-8 (IntAct/BioGRID) [PMID 25416956, 32296183]; KRTAP10-9 (IntAct/BioGRID) [PMID 25416956]; KRTAP11-1 (IntAct/BioGRID) [PMID 32296183]; KRTAP12-2 (IntAct/BioGRID) [PMID 32296183]; KRTAP12-3 (IntAct/BioGRID) [PMID 32296183]; KRTAP26-1 (IntAct/BioGRID) [PMID 25416956, 32296183]; KRTAP3-3 (IntAct/BioGRID) [PMID 32296183]; KRTAP4-4 (IntAct/BioGRID) [PMID 32296183]; KRTAP4-5 (IntAct/BioGRID) [PMID 32296183].
KRTAP4-2 interacts with KRTAP5-2 (IntAct/BioGRID) [PMID 32296183]; KRTAP5-3 (IntAct/BioGRID) [PMID 32296183]; KRTAP5-6 (IntAct/BioGRID) [PMID 25416956, 32296183]; KRTAP5-7 (IntAct/BioGRID) [PMID 32296183]; KRTAP5-9 (IntAct/BioGRID) [PMID 25416956, 32296183]; KRTAP9-2 (IntAct/BioGRID) [PMID 25416956, 32296183]; KRTAP9-3 (IntAct/BioGRID) [PMID 32296183]; KRTAP9-4 (IntAct/BioGRID) [PMID 25416956]; KRTAP9-8 (IntAct/BioGRID) [PMID 32296183]; LASP1 (IntAct/BioGRID) [PMID 25416956]; LCE1A (IntAct/BioGRID) [PMID 32296183]; LCE1B (IntAct/BioGRID) [PMID 25416956, 29892012, 32296183]; LCE1C (IntAct/BioGRID) [PMID 32296183]; LCE1D (IntAct/BioGRID) [PMID 32296183]; LCE1E (IntAct/BioGRID) [PMID 32296183]; LCE2A (IntAct/BioGRID) [PMID 25416956, 32296183]; LCE2B (IntAct/BioGRID) [PMID 32296183]; LCE2C (IntAct/BioGRID) [PMID 32296183]; LCE2D (IntAct/BioGRID) [PMID 32296183]; LCE3A (IntAct/BioGRID) [PMID 32296183]; LCE3B (IntAct/BioGRID) [PMID 32296183]; LCE3C (IntAct/BioGRID) [PMID 25416956, 32296183]; LCE3D (IntAct/BioGRID) [PMID 32296183]; LCE3E (IntAct/BioGRID) [PMID 25416956, 32296183]; LCE4A (IntAct/BioGRID) [PMID 25416956, 32296183].
KRTAP4-2 interacts with LCE5A (IntAct/BioGRID) [PMID 32296183]; LNX1 (IntAct/BioGRID) [PMID 25416956, 29892012, 32296183]; MAFB (IntAct/BioGRID) [PMID 32296183]; MEOX2 (IntAct/BioGRID) [PMID 25416956, 32296183]; NBPF19 (BioGRID) [PMID 32296183]; NECTIN3 (IntAct/BioGRID) [PMID 25416956]; NLK (IntAct/BioGRID) [PMID 25416956]; NOTCH2NLA (IntAct/BioGRID) [PMID 25416956, 32296183]; NOTCH2NLC (IntAct) [PMID 32296183]; NR1D2 (IntAct/BioGRID) [PMID 25416956, 31515488, 32296183]; NR4A3 (IntAct/BioGRID) [PMID 32296183]; NTAQ1 (IntAct/BioGRID) [PMID 25416956]; NUFIP2 (IntAct/BioGRID) [PMID 25416956, 32296183]; OTX1 (IntAct/BioGRID) [PMID 25416956]; OXER1 (IntAct/BioGRID) [PMID 32296183]; PDE9A (IntAct/BioGRID) [PMID 25416956]; PGLS (BioGRID) [PMID 25416956]; PHLDA1 (BioGRID) [PMID 32296183]; PIN1 (IntAct/BioGRID) [PMID 25416956]; PLSCR1 (IntAct/BioGRID) [PMID 25416956]; PLSCR4 (IntAct/BioGRID) [PMID 32296183]; POM121L8P (BioGRID) [PMID 25416956]; POU4F2 (IntAct/BioGRID) [PMID 32296183]; PRKAB2 (IntAct/BioGRID) [PMID 25416956]; PRKAG1 (IntAct/BioGRID) [PMID 25416956].
KRTAP4-2 interacts with PSMA6 (IntAct/BioGRID) [PMID 25416956]; RASSF5 (IntAct/BioGRID) [PMID 25416956]; RGS20 (IntAct/BioGRID) [PMID 25416956, 32296183]; SDC3 (BioGRID) [PMID 26871637]; SHFL (IntAct/BioGRID) [PMID 25416956]; SLC23A1 (IntAct/BioGRID) [PMID 25416956]; SLC25A10 (IntAct/BioGRID) [PMID 25416956]; SMCP (IntAct/BioGRID) [PMID 32296183]; SPATA24 (IntAct/BioGRID) [PMID 25416956]; SPATA3 (BioGRID) [PMID 25416956]; SPRY1 (IntAct/BioGRID) [PMID 25416956]; TCEANC (IntAct/BioGRID) [PMID 25416956]; TINAGL1 (IntAct/BioGRID) [PMID 25416956]; TRIM42 (IntAct/BioGRID) [PMID 25416956]; TXNDC5 (BioGRID) [PMID 25416956]; TYRO3 (IntAct/BioGRID) [PMID 25416956]; VASN (IntAct/BioGRID) [PMID 32296183]; VGLL3 (IntAct/BioGRID) [PMID 32296183]; YY1 (IntAct/BioGRID) [PMID 32296183]; ZBTB24 (IntAct/BioGRID) [PMID 25416956]; ZNF124 (IntAct/BioGRID) [PMID 25416956]; ZNF20 (IntAct/BioGRID) [PMID 25416956]; ZNF417 (IntAct/BioGRID) [PMID 25416956]; ZNF559 (IntAct/BioGRID) [PMID 25416956]; ZNF581 (IntAct/BioGRID) [PMID 25416956].
KRTAP4-2 interacts with ZNF688 (BioGRID) [PMID 26871637]; ZNF785 (BioGRID) [PMID 26871637].